NUP210L (Homo sapiens): relations recorded in curated interaction databases

NUP210L interacts with ACLY (BioGRID) [PMID 26344197]; KIF20A (BioGRID) [PMID 31586073]; PTPRO (BioGRID) [PMID 27432908].